Disease: isolated glycolic aciduria
Species: Xenopus laevis
Database: Alliance of Genome Resources disease annotations
Description: A carbohydrate metabolic disorder that is characterized by markedly elevated urinary and plasma glycolate without further metabolic disease consequences and that has material basis in homozygous mutation in the HAO1 gene on chromosome 20p12.
Identifier: DOID:0081464
Parent terms: is a carbohydrate metabolic disorder
Evidence codes: IEA electronic annotation

Associated genes (1):
- hao1.L (hydroxyacid oxidase (glycolate oxidase) 1 L homeolog): implicated via orthology, IEA based on HAO1 (Hsa)
